Organism: Homo sapiens
Source: Enrichr library BioPlex 2017
Set type: proteins that physically interact with the named protein or belong to its complex
Resource: http://bioplex.hms.harvard.edu/

Genes (12):
ANKS3, CBX6, CENPB, LRP4, MTCL3, NEK7, SMARCAD1, TOPORS, TRIM37, TRIM39, USP34, ZC3H18

Gene list: ZNF214
